Organism: Homo sapiens
Source: Enrichr library Rummagene signatures
Set type: gene sets mined from supplementary tables of open-access papers
Resource: https://rummagene.com/

Labelled down (19):
ABTB3, AFF4, ANXA1, CCDC38, FAT3, FOXC1, GDF11, HERC3, INTS6, LAMA4, MAP2, RAP1A, SEMA3C, SLC26A7, SLC30A7, SOX4, TMEM141, ZNF467, ZNF503

Gene set: PMC3401231-pone.0041003.s006.xls-293T Flag-Tax-2 down-Gene Symbol
Study: PMC3401231
